Organism: Candidozyma auris
Source: Gene Ontology annotations
Aspect: molecular function
Evidence codes: IEA electronic annotation

Genes annotated directly (1):
- CJI97_002182: enables, IEA

GO term: nicotinate phosphoribosyltransferase activity
Catalysis of the reaction: nicotinate + 5-phospho-alpha-D-ribose 1-diphosphate + ATP + H2O = nicotinate beta-D-ribonucleotide + ADP + phosphate + diphosphate.
Identifier: GO:0004516
Parent terms: is a ligase activity, forming carbon-nitrogen bonds
